Microcystin-LR (MC-LR)
Homo sapiens, miEAA, SM2miR mature

microRNAs (4):
hsa-miR-122-5p, hsa-miR-21-5p, hsa-miR-211-5p, hsa-miR-671-5p
